Organism: Canis lupus familiaris
Source: Gene Ontology annotations
Aspect: biological process
Further genes annotated only to more specific terms: 991
Evidence codes: IBA biological aspect of ancestor; IEA electronic annotation; ISS sequence or structural similarity

Genes annotated directly (1):
- AP4M1 (adaptor related protein complex 4 subunit mu 1): involved in, IEA; ISS

Genes annotated directly: involved in, IEA (50):
A0A8I3Q2D6, A0A8I3Q2R0, AP4B1, AP4E1, ARFIP1, ARFIP2, AXIN2, BBS1, BIN3, C2CD5, CACNG3, CCDC68, CEP250, CEP78, CPE, CRACR2A, CROCC, CUTA, DDX42, DOC2B, ESAM, FBN1, FOXJ1, GGA1, GJA1,
GRID2, HAP1, LOC100686869, LRBA, LRRK2, MPP4, MYO7A, NBEAL1, NBEAL2, NIN, NIPBL, PALS1, PARD3, PHYHIP, PLEC, PRR12, RAB13, RAB35, RAP2A, RRAGA, SEC16A, TNS4, ULK1, VPS54, WNT5A

Genes annotated directly: involved in, IBA (16):
A0A8I3MVQ9 SEPTIN7 SEPTIN10 NPHP1 A0A8I3QRX3 CASK A0A8I3NJE3 YWHAE A0A8I3QP94 LOC119868838 LOC479459 SEPTIN12 SEPTIN14 LOC100855903 SEPTIN1 YWHAQ

Genes annotated directly: involved in, IBA; IEA (13):
AKAP10, AKAP11, AKAP3, AKAP4, AMN, BBS7, EXOC8, HEATR5A, HEATR5B, IST1, ODR4, PARD3B, STK11IP

GO term: intracellular protein localization
Any process in which a protein is transported to, or maintained in, a specific location.
Identifier: GO:0008104
Synonyms: cellular protein localisation; cellular protein localization; protein localisation
Parent terms: is a macromolecule localization
Child terms with annotated genes: intracellular protein transport (410); protein transport (569); protein import into peroxisome matrix, docking (4); protein localization to organelle (476); protein localization to cell surface (12); protein localization to phagophore assembly site (11); protein localization to myelin sheath abaxonal region (1); apical protein localization (3); maintenance of protein location (38); protein insertion into membrane (42); protein localization to somatodendritic compartment (1); protein localization to membrane (188); protein localization to cell division site (1); protein localization involved in establishment of planar polarity (1); protein localization to cell junction (57); protein localization to cell leading edge (2); protein localization to perinuclear region of cytoplasm (5); protein localization to cell periphery (144)
